Organism: Homo sapiens
Source: ChEA3 tissue library, endocrine glands
Content: genes co-expressed with the factor in samples of this tissue

Co-expressed genes (300):
AK4P6, FABP5P11, RP11-292B8.2, SLC25A14P1, TLK2P1, RP1-321E8.5, KRT18P16, NUCKS1P1, SEPTIN10P1, STRA8, RP11-726G23.12, CTD-2132H18.5, OTX2, OR2R1P, TRIM60P13, KRT18P46, CCL3L1, KRT18P25, TEX14, ZSCAN5B, KRT16P3, AC005255.5, ST13P2, TPTE2P3, GCKR,
ATF4P3, APOOP5, KRT18P65, RP11-123C21.2, KRT18P55, THAP8, MEIOB, RBM46, RP11-50D9.1, ZNF723, KRT18P38, THAP11, WHR1B, ATP6V0A4, CCDC121, CYCSP45, AC092718.1, HMGB1P21, EZHIP, FRG1GP, CCL3, RPL21P119, ACY3, ST13P18, CLPS,
RP11-458F8.3, MXRA5Y, MANEAL, LARS2, MTND5P13, ZC2HC1B, SPINK2, KLF17, RP11-1396O13.2, SPANXN1, ZSCAN4, RP11-67P15.1, ENO1P1, PSMC1P11, RP11-346D6.4, RPL21P10, NECAB1, OSBPL5, BIK, RPL17P44, XAGE5, AC138645.2, SPDL1, CTNNA2, CEP63,
GAPDHP32, NUDT18, FAM193A, SMARCAL1, PAGR1, RPL31P61, CARD10, CDHR2, RP11-188I24.1, PSMA8, CLEC14A, ZNF735, UPF3B, CLDN18, UTF1, TAF12, CTH, AC073900.4, REC8, SIM2, AC016712.2, ABHD10, SEC11B, ANP32BP1, PKD2L2,
LGALS14, RP11-543P15.1, KHDC3L, KLHL32, DENND10P1, SHLD2P3, DAZL, NOP16, RGR, NDE1P2, MAGEH1, AC006116.27, SLC18B1, EXOC1, NFATC2IP, VN1R1, SPATA3, S100PBP, UTP14A, RPS24P8, TCEAL5, NDST4, RP11-365F18.3, RPL7AP64, ANKRD18CP,
GRIN3B, OR6K1P, CEP19, GRIP1, MTND4P6, GPR21, ADGRD2, DNAH12, DAW1, BLOC1S1, DNAJB5P1, ERVFRD-1, FOXF1, RPL34P1, SLC19A4P, YPEL1, MUC21, WASH7P, ZMYND10, SHLD2P1, SNAP91, EHMT2, NKAIN3, COX7A2L, IL1RAPL1,
FCRL1, GPAT2, GRB14, CPEB3, RP11-77H9.1, C19orf38, FDX1P1, RP11-350G24.2, SUFU, ANKRD30BP2, FAM120C, USP49, MARCHF8, RFWD3, RHEBL1, PDLIM2, SF3A1, RNF168, RP1-273G13.1, H2BC1, RP11-312J18.5, RP3-403A15.1, SEMA4F, PLEKHA8P1, ITPRIPL1,
RPL12P13, OOEP, ZNF439, CNTN5, RNF113B, PLEKHD1, CCL3L3, NLRP14, OR13I1P, TMEM17, KCND1, DDO, CTD-2651B20.5, PRSS36, B3GAT2, AC007325.1, BTN2A3P, RP5-1056L3.3, TUBB8, FUT6, TEX11, TRIM71, RAD51, CDX1, PLEKHS1,
TEKT3, FFAR1, RP11-254G11.1, ATP8B3, RP11-566K19.12, CEP164, IGSF5, AC091493.1, MTND4P13, HROB, MRPS22, AC026271.5, PDCD4, ZBED3, AL365202.1, DPPA3, SLC7A3, ACADM, SLC25A33, DRC12, AGPAT5, RP11-617J18.1, P2RX3, GPR153, MYO3B,
ZP1, LMOD3, CLVS1, ENAM, CACFD1, DDX43, BAG1, RP11-64B16.2, HOXC6, VSX2, BTBD7P1, SLC52A1, SV2C, RPAP3, RP11-9J18.1, FAM222B, METTL15, SLC35B4, PDIA3P1, HDDC3, AC079834.1, FOXG1, PPARA, UGT2B7, RPL23AP15,
SPATA1, RP11-151F5.2, LIN28A, RP11-44M6.3, STK33P1, HNF4A, TBX21, ST8SIA1, HMGB1P5, RP11-1016B18.1, AC113404.1, RP11-333E13.4, NBPF20, TIPE3, DDX60, USP9YP3, CPM, SPATA4, ZKSCAN1, ANKRD19P, TADA2A, RAD9A, DPEP1, NRIP3, KCNJ2,
MAFF, ADAM5, CENPH, SAP30, TPH1, CIMIP2A, DUSP28, BUB3P1, RPL13AP2, PCDHGB6, LENG9, DEPDC4, TEFM, GTF2H3, MKRN3, RIGI, ZNF587B, BUB1B, SPINK9, STK31, GS1-393G12.13, TEX9, WHR1, APTX, GTF2H2C

Transcription factor: IRX5 (iroquois homeobox 5)
